# ATC Code C02B

Organism: Homo sapiens
Source: Enrichr library MAGMA Drugs and Diseases
Set type: genes mapped to variants associated with a trait
Resource: https://github.com/nybell/drugsets/tree/main/DATA/GENESETS

Genes (11):
- CHRNA1 (cholinergic receptor nicotinic alpha 1 subunit)
- CHRNA2 (cholinergic receptor nicotinic alpha 2 subunit)
- CHRNA3 (cholinergic receptor nicotinic alpha 3 subunit)
- CHRNA4 (cholinergic receptor nicotinic alpha 4 subunit)
- CHRNA6 (cholinergic receptor nicotinic alpha 6 subunit)
- CHRNA7 (cholinergic receptor nicotinic alpha 7 subunit)
- CHRNB4 (cholinergic receptor nicotinic beta 4 subunit)
- CYP1A2 (cytochrome P450 family 1 subfamily A member 2)
- CYP2C9 (cytochrome P450 family 2 subfamily C member 9)
- CYP2D6 (cytochrome P450 family 2 subfamily D member 6 (gene/pseudogene))
- CYP3A4 (cytochrome P450 family 3 subfamily A member 4)
